Organism: Homo sapiens
Source: DisGeNET, all sources
Class: Neoplastic Process

Score below 0.1, mostly text-mined (44):
- NGF (nerve growth factor)
- TERT (telomerase reverse transcriptase)
- TP53 (tumor protein p53)
- CD274 (CD274 molecule)
- ACVR1 (activin A receptor type 1)
- ALK (ALK receptor tyrosine kinase)
- FASLG (Fas ligand)
- ASAH1 (N-acylsphingosine amidohydrolase 1)
- ATOH1 (atonal bHLH transcription factor 1)
- BMI1 (BMI1 proto-oncogene, polycomb ring finger)
- BRAF (B-Raf proto-oncogene, serine/threonine kinase)
- BTF3P11 (basic transcription factor 3 pseudogene 11)
- COMT (catechol-O-methyltransferase)
- CST6 (cystatin E/M)
- CYP1A1 (cytochrome P450 family 1 subfamily A member 1)
- EPHX1 (epoxide hydrolase 1)
- ERBB2 (erb-b2 receptor tyrosine kinase 2)
- GSTM1 (glutathione S-transferase mu 1)
- GSTM3 (glutathione S-transferase mu 3)
- GSTT1 (glutathione S-transferase theta 1)
- H3-3A (H3.3 histone A)
- H3-3B (H3.3 histone B)
- KIT (KIT proto-oncogene, receptor tyrosine kinase)
- MSH2 (mutS homolog 2)
- MYC (MYC proto-oncogene, bHLH transcription factor)
- NF1 (neurofibromin 1)
- NGFR (nerve growth factor receptor)
- NRAS (NRAS proto-oncogene, GTPase)
- TNFRSF11B (TNF receptor superfamily member 11b)
- OTX2 (orthodenticle homeobox 2)
- MAP2K7 (mitogen-activated protein kinase kinase 7)
- PTGDS (prostaglandin D2 synthase)
- RASA1 (RAS p21 protein activator 1)
- SHH (sonic hedgehog signaling molecule)
- SOX9 (SRY-box transcription factor 9)
- ABCG2 (ATP binding cassette subfamily G member 2 (JR blood group))
- RGS6 (regulator of G protein signaling 6)
- HPSE (heparanase)
- CASP14 (caspase 14)
- SMUG1 (single-strand-selective monofunctional uracil-DNA glycosylase 1)
- FBXW7 (F-box and WD repeat domain containing 7)
- AICDA (activation induced cytidine deaminase)
- LIN28A (lin-28 RNA binding posttranscriptional regulator A)
- MIR25 (microRNA 25)

Disease: Childhood Brain Neoplasm
UMLS: C0220603
